congenital symmetric circumferential skin creases 1
Homo sapiens, Alliance of Genome Resources disease annotations

A multiple benign circumferential skin creases on limbs characterized by folding of excess skin, which leads to ringed creases, primarily of the limbs, intellectual disability, cleft palate, and dysmorphic features that has material basis in heterozygous mutation in the TUBB gene on chromosome 6p21.33.

Identifier: DOID:0112242
Synonyms: CSCSC1; MULTIPLE BENIGN CIRCUMFERENTIAL SKIN CREASES ON LIMBS 1
Parent terms: is a autosomal dominant disease; is a multiple benign circumferential skin creases on limbs
Evidence codes: IAGP association of genotype and phenotype

Associated genes (1):
- TUBB (tubulin beta class I): implicated, IAGP
